Organism: Arabidopsis thaliana
Source: Gene Ontology annotations
Aspect: biological process
Evidence codes: IMP mutant phenotype

Genes annotated directly (1):
- EMB3011 (RNA helicase family protein): involved in, IMP PMID:25384462

Further genes annotated to more specific terms (2):
AtRZ-1b AtRZ-1c

GO term: positive regulation of RNA splicing
Any process that activates or increases the frequency, rate or extent of RNA splicing.
Identifier: GO:0033120
Parent terms: is a positive regulation of gene expression; is a regulation of RNA splicing
Regulates: positively regulates RNA splicing
Child terms with annotated genes: positive regulation of mRNA splicing, via spliceosome (2)
